Organism: Homo sapiens
Source: Harmonizome dataset GWASdb SNP-Phenotype Associations
Set type: phenotype
Association: gene-phenotype associations by manual GWAS curation
Measurement: genetic association by data aggregation from genome-wide association and other genetic association studies

Genes (99):
ACE, SCUBE2, APBB1IP, CEP112, PRRX1, SYNRG, GALNT17, GPR83, CDH4, JAKMIP1, SLC9A9, EYA4, TMC7, IQSEC3, IDI2-AS1, DNAJC21, CNTN4, MYO3B, KDM4C, DUSP14, IGF2R, ASIC2, CD6, TEAD1, ATP2B2,
COQ7, IDI1, GALNT18, CDH23, PRDM10, TIPRL, SLCO1B1, PARD3, PRAG1, GPC5, LDLRAD4, UGT1A10, UGT1A6, GRIN2B, GPC6, SYNPR, MMP16, MTUS2, CSMD1, CNGB1, STRBP, MYO18A, NAV1, PTPRD, ADARB2,
COL19A1, MYO16, ADAMTS12, NEBL, GTPBP4, LOC100507501, ADGRD1, PRUNE2, CEP89, CTNNA2, DDX52, IDI2, GPR39, MREG, SLCO2B1, FRAS1, SUCLG2, IFNAR1, PDGFB, LPP, LRCH1, DLC1, TMEM45B, ALKBH8, SPMIP2,
GRIN2A, GABRR2, ZMYM5, LRP5, SLC15A1, CHST8, PDE7B, PPP6R3, EDN3, MACROD2, FTO, PAX4, SCNN1G, COMMD10, GRIP2, SMG6, PCSK1, KIAA1217, IQSEC1, USP24, CPNE4, THADA, QTGAL, MRE11

Gene set: abnormality of renin-angiotensin system
An abnormality of the renin-angiotensin system. (Human Phenotype Ontology, HP_0000847)
Link: http://jjwanglab.org/gwasdb/gwasdb2/gwasdb2/go_trait/HP:0000847
